Organism: Homo sapiens
Source: miEAA, miRBase Seed family mature

microRNAs (1):
- hsa-miR-4693-3p

microRNA set: GAGAGUG
